GO term: ribosome assembly
Species: Nakaseomyces glabratus CBS 138
Database: Gene Ontology annotations
Description: The aggregation, arrangement and bonding together of the mature ribosome and of its subunits.
Identifier: GO:0042255
Parent terms: is a membraneless organelle assembly; part of ribosome biogenesis
Child terms with annotated genes: ribosomal large subunit assembly (2); ribosomal small subunit assembly (2); cytosolic ribosome assembly (1)
Aspect: biological process
Evidence codes: IEA electronic annotation

Genes annotated directly (1):
- CAGL0M05775g: acts upstream of or within, IEA

Further genes annotated to more specific terms (5):
CAGL0K06061g, CAGL0L04510g, CAGL0L10516g, CAGL0M10197g, TIF6
